# tRNA (uracil(54)-C5)-methyltransferase activity, S-adenosyl methionine-dependent

Organism: Pseudomonas aeruginosa PAO1
Source: Gene Ontology annotations
Aspect: molecular function
Evidence codes: IBA biological aspect of ancestor; IEA electronic annotation

Catalysis of the reaction: S-adenosyl-L-methionine + uridine54 in tRNA = 5-methyluridine54 in tRNA + H+ + S-adenosyl-L-homocysteine.

Genes annotated directly (1):
- trmA (tRNA (uracil-5-)-methyltransferase): enables, IEA; IBA

Identifier: GO:0030697
Synonyms: S-adenosyl methionine-dependent tRNA (m5U54) methyltransferase activity; S-adenosylmethionine-dependent tRNA (m5U54) methyltransferase activity; tRNA (uracil(54)-C(5))-methyltransferase activity, S-adenosyl methionine-dependent
Parent terms: is a S-adenosylmethionine-dependent methyltransferase activity; is a tRNA (uridine) methyltransferase activity
